Organism: Homo sapiens
Source: GenCC gene-disease validity submissions

Genes (2):
- GSX2 (GS homeobox 2): supportive (autosomal recessive, Orphanet) PMID:31412107
- PCDH12 (protocadherin 12): supportive (autosomal recessive, Orphanet) PMID:30178464

Disease: diencephalic-mesencephalic junction dysplasia
Identifier: MONDO:0017868
